Organism: Candida albicans SC5314
Source: Gene Ontology annotations
Aspect: molecular function
Evidence codes: IPI physical interaction

Genes annotated directly (1):
- MZT1: enables, IPI PMID:27920216

Further genes annotated to more specific terms (1):
- CAALFM_C600560WA (uncharacterized protein)

GO term: spindle pole body anchor activity
The binding activity of a protein that brings together the spindle pole body and one or more other molecules, permitting them to function in a coordinated way.
Identifier: GO:0140475
Parent terms: is a cytoskeletal adaptor activity
Child terms with annotated genes: spindle pole body-nuclear membrane anchor activity (1)
